microRNA set: 5-aza-2'-deoxycytidine (5-Aza-CdR) + 4-phenylbutyric acid (PBA)
Species: Homo sapiens
Database: miEAA, SM2miR mature

microRNAs (17):
hsa-miR-376c-3p, hsa-miR-495-3p, hsa-miR-193b-3p, hsa-miR-132-3p, hsa-miR-183-5p, hsa-miR-192-5p, hsa-miR-126-3p, hsa-miR-377-3p, hsa-miR-517b-3p, hsa-miR-182-5p, hsa-miR-134-5p, hsa-miR-498-5p, hsa-miR-515-5p, hsa-miR-512-3p, hsa-miR-127-3p, hsa-miR-517a-3p, hsa-miR-494-3p
